microRNA set: CCCCGAC
Species: Gallus gallus
Database: miEAA, miRBase Seed family mature

microRNAs (1):
- gga-miR-12289-5p
